# Peptidoglycan recognition proteins (PGRP)

Organism: Drosophila melanogaster
Source: FlyBase gene groups

Short peptidoglycan recognition proteins (PGRP-S) (7):
- PGRP-SA (Peptidoglycan recognition protein SA)
- PGRP-SB1 (Peptidoglycan recognition protein SB1)
- PGRP-SB2 (Peptidoglycan recognition protein SB2)
- PGRP-SC1a (Peptidoglycan recognition protein SC1a)
- PGRP-SC1b (Peptidoglycan recognition protein SC1b)
- PGRP-SC2 (Peptidoglycan recognition protein SC2)
- PGRP-SD (Peptidoglycan recognition protein SD)

Long peptidoglycan recognition proteins (PGRP-L) (6):
- PGRP-LA (Peptidoglycan recognition protein LA)
- PGRP-LF (Peptidoglycan recognition protein LF)
- PGRP-LC (Peptidoglycan recognition protein LC)
- PGRP-LD (Peptidoglycan recognition protein LD)
- PGRP-LE (Peptidoglycan recognition protein LE)
- PGRP-LB (Peptidoglycan recognition protein LB)

Identifier: FBgg0000602
Child terms with annotated genes: Short peptidoglycan recognition proteins (PGRP-S) (7); Long peptidoglycan recognition proteins (PGRP-L) (6)
